hsa-miR-2116
Homo sapiens, Harmonizome dataset TargetScan Predicted Nonconserved microRNA Targets

Link: http://www.targetscan.org/cgi-bin/targetscan/vert_70/targetscan.cgi?mirg=hsa-miR-2116
Set type: microRNA
Association: target gene-microRNA associations predicted using nonconserved miRNA seed sequences
Measurement: association by computational motif search

Genes (472):
ANKRD37, H6PD, PCDHAC1, CHML, POLR1G, LPGAT1, ZNF430, GNG11, ANKS3, SLCO4C1, HERC1, BTC, LINC02909, C15orf61, AKAP19, PLA2R1, SPACA1, CCDC59, TECRL, MYDGF, PAICS, TSLIG3B, DHFR, RLIG1, FYB2,
FUBP1, ZMAT4, ZNF449, GCSAM, PFKFB2, ZNF708, NELFCD, CLEC9A, TMF1, MATR3, ARL6, NME9, AFG3L2, FBXO36, MAP4K3, ERICH1, NDUFB6, GOLIM4, MTRF1, AMOTL1, LINC02877, ETV7, NSD3, SKP1, PRR27,
SLC11A2, GAGE1, C3orf38, SOCS6, C1QTNF3, ATP10A, MGAM, IP6K3, TRMT6, IFT70A, CDS2, GSAP, CCDC126, COMMD10, GABRA1, ALCAM, CYP1A1, ZNF277, KPNA3, CARNMT1, NPAT, FAM114A1, GAPT, FBXO22, HLA-F,
HECTD1, SORCS2, MITF, PCDHB6, PDZD8, CALCB, PCDH15, SRP19, SLC66A1LP, EIF4E2, TWIST1, SLC36A4, FGF7, VASH2, STARD13, HNRNPH3, HADH, MLLT3, CCDC150, RBM12, IP6K2, ZNF474, HDX, USP39, EPPIN-WFDC6,
NUFIP2, MYB, PARP15, EPHA6, MGA, SERF1B, SERF1A, TBC1D19, DENND1B, LMLN, LMBRD2, STYK1, KALRN, STON1, KLF3, GMCL1, NCAM2, WFDC10A, SMCHD1, HS2ST1, CAT, OGN, ARHGEF9, CCDC141, BTBD7,
ZNF501, NHSL1, SRFBP1, SREK1IP1, DNER, MBD2, CDR2, SPOCK3, CMAS, PPP2R2D, CLASP1, TMEM117, STOML3, TPBG, NOTCH2NLA, TMEM70, TRAM1L1, ZBED8, PCNX1, DDHD1, HDDC2, TMEM33, CPE, ANP32E, EXT2,
YRDC, MAP3K15, KIF3A, ZNF250, AGT, CNMD, TTLL12, SIRT3, AFDN, MYRIP, RNF207, ECT2, TMEM87B, SLCO1A2, ZNF283, SMAD5, MBNL1, PLCXD3, NARS1, KLRD1, NOTCH1, TMEM53, CRIPT, IL26, CMTM4,
HHLA2, TERF1, PTGS2, FKBP1A, ACSL1, IPO5, CXCL13, CAPN7, ELK4, GARIN5A, CEP120, MYO5B, CXCL1, DNAJC24, SH3GLB1, CDC73, SQSTM1, KDM7A, ST8SIA4, ELOA2, CXCL2, SCAPER, COA7, TMEM218, CA8,
DENND6A, MPI, PRKDC, KICS2, ERMN, ELOC, PTPRK, PPP1R3D, CCDC198, CLIP1, ADSS2, DPYSL2, ZNF292, KCNH7, MORC3, ACBD5, CREBRF, ADAM12, FER1L6, MS4A4A, CZIB, RRS1, SPCS3, PPIL2, EVI2B,
TMEM245, FOXL1, TYW5, CCDC121, NOTCH4, RD3, PHF24, METRN, COQ2, RASAL2, GSTA3, IL22RA2, KHNYN, PRH2, ZNF33A, UTP15, MCM10, PUDP, MARCHF3, SLC6A4, RPS23, RNF11, PABIR3, IKBKB, UBE2D1,
ZNF737, ROR1, ODAPH, HLA-C, HEMGN, PLRG1, TRPM8, EIF3J, SETD6, DIO2, SDCBP, TESK1, TMEM25, ARMC2, TBCCD1, TNNI1, UTP3, MTERF2, DNAL1, PAX3, EMC1, ZNF81, CNTNAP2, OTULIN, ZW10,
SRP72, TAS2R20, NUTM2D, NOB1, MAK, ANAPC13, OIP5, GLYATL1, C12orf76, ZNHIT6, PCGF3, LHFPL5, GRAMD4, NMRK1, UFL1, NAAA, PLAC8, ADGRA2, RAPGEF6, DCX, TLR8, TWIST2, DNAH5, AGBL3, TMEM220,
KCNA4, RAB12, SLFN5, KMT2D, KRTAP24-1, HMGA2, SLC25A27, MAGEA11, ZSCAN2, PRPF18, RFXAP, C8orf34, SLC60A2, CNST, DCAF4L2, SLC44A3, TP53TG3C, CYS1, SH2D4B, PAN3, KPNA2, EEF1E1, PDS5B, ZNF225, DNA2,
RSPH4A, AKAP11, CRK, HYCC2, CCDC144NL, GRAMD1C, NOX1, LONRF1, OIT3, ARHGAP39, SAMD9L, UCP3, MACF1, MARCHF1, MED17, THEMIS, SNW1, WDFY1, CCSER1, CLLU1, POLK, PSG1, PLEKHA1, PIK3C2A, FRMD4B,
GNS, ST8SIA1, MRM3, USP3, ADD3, JOSD1, SENP6, RBM48, RBM3, OOSP2, ANKRD55, GFOD1, FUS, CYFIP2, TMPRSS3, MED1, ZBTB10, CD8A, RNF217, DSPP, CRISPLD1, PTPN21, CCNL1, GOLM2, IFT70B,
TRIM61, A1CF, NHLRC2, SLC17A6, ANAPC7, CCDC169, KCNIP4, MRNIP, COX15, C1orf53, TP53TG3, TNKS2, ACO1, USP51, CTBS, CHD6, VNN1, MYLK, LMO7, TP53TG3B, CHIC1, PPP2R1B, ZC3H10, AOPEP, CNR1,
FMN2, MMP8, ZNF549, CHRNA3, SUZ12, CAMK2D, USP47, HOXB9, SPG21, PHF2, MRPS35, TOX, ZNF696, PTER, UBFD1, GMEB2, TENT2, FHIP2A, IAPP, ATG4C, TAB2, MACIR, TSTD1, TMLHE, MOBP,
ANKRD13C, ESM1, TOMM70, UBE2J1, LARP4, ASB3, DRC8, COXFA4, CAND1, COX10, GCNT4, PTP4A2, ZNF300, MYSM1, CGAS, CC2D2A, EP300, EDNRA, KIF11, SPIN3, MTFMT, SRRM4, COL19A1, WNT5A, CA5B,
NR1I2, PSG5, DKK2, RNF149, CDC6, C7orf25, PSAT1, RBM27, LCORL, NWD1, SLC22A8, STARD9, KERA, FRY, GTF2E2, IGF1R, RIDA, DPAGT1, KIF26B, DPY30, LCE2B, PSG2
